PDB1 (Saccharomyces cerevisiae): relations recorded in curated interaction databases

PDB1 interacts with BAT1 (BioGRID) [PMID 26659116]; CDC73 (IntAct/BioGRID) [PMID 16554755]; COQ9 (BioGRID) [PMID 28539364]; COX20 (BioGRID) [PMID 27550809]; DSN1 (BioGRID) [PMID 21107429]; MRPL22 (IntAct) [PMID 16429126]; MSS51 (IntAct) [PMID 16429126]; NAB2 (BioGRID) [PMID 19840948]; NOB1 (IntAct) [PMID 16429126]; ORC1 (BioGRID) [PMID 20595233]; PDX1 (IntAct/BioGRID) [PMID 11805826, 16429126]; RPL27A (IntAct) [PMID 16429126]; RPL30 (IntAct) [PMID 16429126]; RPL7A (IntAct) [PMID 16429126]; RPN2 (IntAct) [PMID 16429126]; SGF29 (BioGRID) [PMID 24307402]; SSA1 (IntAct) [PMID 23217712]; SSA2 (IntAct) [PMID 16429126]; TOM1 (BioGRID) [PMID 27552055].
PDB1 is affected by FAD (IntAct) [PMID 9038189, 9123965, 12756305, 14681455, 18180296]; thiamine(1+) diphosphate(3-) (IntAct) [PMID 9038189, 9123965, 12756305, 14681455, 18180296].
PDB1 is in a complex with PDX1 (IntAct) [PMID 9038189, 9123965, 12756305, 14681455, 18180296].